Oligodendrocyte Progenitor cell:Brain
Homo sapiens, Enrichr library CellMarker Augmented 2021

Set type: marker genes of a cell type
Resource: http://biocc.hrbmu.edu.cn/CellMarker/

Genes (101):
- ADAMTS2 (ADAM metallopeptidase with thrombospondin type 1 motif 2)
- ADAMTS5 (ADAM metallopeptidase with thrombospondin type 1 motif 5)
- ADCYAP1R1 (ADCYAP receptor type I)
- ADGRA2 (adhesion G protein-coupled receptor A2)
- ANGPTL2 (angiopoietin like 2)
- ANK2 (ankyrin 2)
- ARNT2 (aryl hydrocarbon receptor nuclear translocator 2)
- BAALC (BAALC binder of MAP3K1 and KLF4)
- BGN (biglycan)
- BOC (BOC cell adhesion associated, oncogene regulated)
- CACNA2D1 (calcium voltage-gated channel auxiliary subunit alpha2delta 1)
- CDH11 (cadherin 11)
- CDR1 (cerebellar degeneration related 1)
- CNRIP1 (cannabinoid receptor interacting protein 1)
- COL11A1 (collagen type XI alpha 1 chain)
- COL16A1 (collagen type XVI alpha 1 chain)
- COL1A2 (collagen type I alpha 2 chain)
- COL4A1 (collagen type IV alpha 1 chain)
- COL4A2 (collagen type IV alpha 2 chain)
- COL5A3 (collagen type V alpha 3 chain)
- COL6A1 (collagen type VI alpha 1 chain)
- CORO2B (coronin 2B)
- CRYAB (crystallin alpha B)
- CSPG4 (chondroitin sulfate proteoglycan 4)
- DAAM2 (dishevelled associated activator of morphogenesis 2)
- DCLK2 (doublecortin like kinase 2)
- DDR2 (discoidin domain receptor tyrosine kinase 2)
- DKK3 (dickkopf Wnt signaling pathway inhibitor 3)
- DPYSL3 (dihydropyrimidinase like 3)
- DZIP1 (DAZ interacting zinc finger protein 1)
- EDIL3 (EGF like and discoidin domains 3)
- EDNRB (endothelin receptor type B)
- EFS (embryonal Fyn-associated substrate)
- EXTL1 (exostosin like glycosyltransferase 1)
- FBN1 (fibrillin 1)
- FBXL7 (F-box and leucine rich repeat protein 7)
- FGF1 (fibroblast growth factor 1)
- FIBIN (fin bud initiation factor homolog)
- GAP43 (growth associated protein 43)
- GAS1 (growth arrest specific 1)
- GJA1 (gap junction protein alpha 1)
- HTRA1 (HtrA serine peptidase 1)
- ID4 (inhibitor of DNA binding 4)
- IGFBP5 (insulin like growth factor binding protein 5)
- ISLR (immunoglobulin superfamily containing leucine rich repeat)
- ITGA7 (integrin subunit alpha 7)
- KIAA1755 (KIAA1755)
- LAMA2 (laminin subunit alpha 2)
- LAMA4 (laminin subunit alpha 4)
- LDB2 (LIM domain binding 2)
- LMOD1 (leiomodin 1)
- LPAR1 (lysophosphatidic acid receptor 1)
- LRCH2 (leucine rich repeats and calponin homology domain containing 2)
- LRP1 (LDL receptor related protein 1)
- MAP1A (microtubule associated protein 1A)
- MMP2 (matrix metallopeptidase 2)
- MRAS (muscle RAS oncogene homolog)
- MRGPRF (MAS related GPR family member F)
- NACAD (NAC alpha domain containing)
- NAV1 (neuron navigator 1)
- NES (nestin)
- NFASC (neurofascin)
- NID1 (nidogen 1)
- NTM (neurotrimin)
- OLIG2 (oligodendrocyte transcription factor 2)
- PAMR1 (peptidase domain containing associated with muscle regeneration 1)
- PCDH18 (protocadherin 18)
- PCDHGC3 (protocadherin gamma subfamily C, 3)
- PCDHGC5 (protocadherin gamma subfamily C, 5)
- PDE1C (phosphodiesterase 1C)
- PDGFRA (platelet derived growth factor receptor alpha)
- PDGFRB (platelet derived growth factor receptor beta)
- PDZRN3 (PDZ domain containing ring finger 3)
- PHLDB1 (pleckstrin homology like domain family B member 1)
- PLP1 (proteolipid protein 1)
- PLPP3 (phospholipid phosphatase 3)
- PLPPR4 (phospholipid phosphatase related 4)
- PMP22 (peripheral myelin protein 22)
- PRKG1 (protein kinase cGMP-dependent 1)
- PRRX1 (paired related homeobox 1)
- PTN (pleiotrophin)
- RASL12 (RAS like family 12)
- RUNX1T1 (RUNX1 partner transcriptional co-repressor 1)
- SDC2 (syndecan 2)
- SDC3 (syndecan 3)
- SEMA6D (semaphorin 6D)
- SFRP1 (secreted frizzled related protein 1)
- SGCD (sarcoglycan delta)
- SLC1A3 (solute carrier family 1 member 3)
- SLIT2 (slit guidance ligand 2)
- SPARC (secreted protein acidic and cysteine rich)
- TCEAL7 (transcription elongation factor A like 7)
- THBS2 (thrombospondin 2)
- THY1 (Thy-1 cell surface antigen)
- TIMP3 (TIMP metallopeptidase inhibitor 3)
- TLN2 (talin 2)
- TMEM47 (transmembrane protein 47)
- TNC (tenascin C)
- ZBTB47 (zinc finger and BTB domain containing 47)
- ZCCHC24 (zinc finger CCHC-type containing 24)
- ZNF521 (zinc finger protein 521)
